BUB1 (BUB1 mitotic checkpoint serine/threonine kinase)
Homo sapiens, KEA3, BioGRID 2021 library

Content: binding partners from BioGRID

Interacting proteins (98):
ZNF510 TSTD2 CFAP161 CDKN2AIP CDK8 FBXO7 CRK CDK1 BUB1 RAE1 AOPEP KIF26B SHC1 NSL1 MAD2L1 RDH12 CDC14B KIF20A PPP2CB HAX1 MAPK3 GALNT12 ANP32B EIF4EBP1 HNRNPCL1
NDC80 NXF1 NCAPH2 TMEFF1 PPP3R2 HPS5 TGFB1 TEX264 HRAS RASA1 CTSV RHOT2 HEMGN ALDOB CDK2 TDRD7 SNW1 CDC16 SPC24 MLF1 IGFBP3 MSANTD3 HDAC1 SMAD1 HSF1
SFRP2 SPC25 CCDC180 BUB1B DNA2 FANCC RABL6 XPA CORO2A CYLC2 STX17 DSN1 FRAT2 TRMO ARIH2 BPTF TBC1D2 SFRP4 ZNF189 CDC20 KNL1 BAAT NKAP AKT1 APC
LEF1 RBPMS UBR5 BUB3 BRINP3 HSD17B3 SEH1L CENPE MIS12 NANS ZWINT SVIL SEC61B PLK1 MAP2K1 NUF2 PLEC TP53BP1 FBP2 CDC5L TMOD1 FBP1 DVL1
